Therapeutic Target Database, discontinued target

Drugs by highest clinical status
Discontinued in Phase 1: SB-267268 (modulator)
Terminated: PS-388023 (modulator)

Function: Binds to matrix macromolecules and proteinases and thereby stimulates angiogenesis. However, it inhibits angiogenesis.
Class: Integrin
Synonyms: Integrin; Vitronectin receptor
Gene: ITGAV-ITGB5
Target: Integrin alpha-V/beta-5 (ITGAV/B5)
